Organism: Homo sapiens
Source: miEAA, NPInter mature

microRNAs (57):
hsa-miR-628-3p, hsa-miR-548d-3p, hsa-miR-548b-3p, hsa-miR-4282, hsa-miR-1270, hsa-miR-3199, hsa-miR-181a-3p, hsa-miR-942-5p, hsa-miR-548l, hsa-miR-378b, hsa-miR-3160-3p, hsa-miR-548c-3p, hsa-miR-380-3p, hsa-miR-551b-3p, hsa-miR-638, hsa-miR-620, hsa-miR-646, hsa-miR-1276, hsa-miR-495-3p, hsa-miR-888-3p, hsa-miR-221-3p, hsa-miR-490-3p, hsa-miR-3121-3p, hsa-miR-548x-3p, hsa-miR-2110,
hsa-miR-9-3p, hsa-miR-548e-3p, hsa-miR-224-3p, hsa-miR-769-3p, hsa-miR-548f-3p, hsa-miR-485-3p, hsa-miR-548a-3p, hsa-miR-4271, hsa-miR-545-3p, hsa-miR-548m, hsa-miR-629-3p, hsa-miR-616-3p, hsa-miR-548k, hsa-miR-376c-3p, hsa-miR-378a-3p, hsa-miR-548o-3p, hsa-miR-3125, hsa-miR-374b-3p, hsa-miR-378c, hsa-miR-936, hsa-miR-764, hsa-miR-575, hsa-miR-1224-3p, hsa-miR-3202, hsa-miR-633,
hsa-miR-193b-3p, hsa-miR-589-3p, hsa-miR-563, hsa-miR-3179, hsa-miR-16-1-3p, hsa-miR-1323, hsa-miR-205-3p

microRNA set: SDC4
